# resistance to chemicals: delayed (diethyl ether)

Organism: Saccharomyces cerevisiae S288C
Source: Saccharomyces Genome Database phenotype annotations

Genes whose perturbation gives this phenotype (1):
- SPS100 (Sps100p): null, classical genetics, development of ether resistance is delayed relative to wt; ether resistance occurs in developing wt  PMID:3280971

Parent terms: is a resistance to chemicals: delayed
